Curated Gene Ontology annotations of one organism
Evidence codes: EXP inferred from experiment

extracellular region (cellular component, GO:0005576)
- P83636 (Molt-inhibiting hormone): located in, EXP PMID:16269348
- P83587 (Pigment-dispersing hormone C): located in, EXP PMID:14981133

Organism: Faxonius limosus
